Organism: Caenorhabditis elegans
Source: WormEnrichr library Anatomic Associations WormBase 2018
Set type: genes associated with an anatomical structure

Genes (37):
flp-3 pnc-1 eat-20 unc-9 agr-1 mir-124 poml-1 nlp-11 mec-6 goa-1 deg-1 aqp-5 inx-18 top-1 unc-103 ref-2 egl-4 sox-2 che-2 eat-4 elp-1 mapk-15 egl-43 tcl-2 srab-12
trpa-1 lys-1 aqp-6 daf-1 daf-9 inx-12 lgc-55 nlp-6 efn-2 kpc-1 unc-7 deg-3

Set: IL1 neuron(WBbt:0005119)
